# Pelizaeus-Merzbacher disease

Organism: Danio rerio
Source: Alliance of Genome Resources disease annotations
Evidence codes: IEA electronic annotation

A hypomyelinating leukodystrophy characterized by impaired myelin formation, nystagmus, spastic quadriplegia, ataxia, and developmental delay that has material basis in mutation in the PLP1 gene on chromosome Xq22.

Associated genes (2):
- plp1b (proteolipid protein 1b): implicated via orthology, IEA based on PLP1 (Hsa), Plp1 (Mmu)
- plp1a (proteolipid protein 1a): implicated via orthology, IEA based on PLP1 (Hsa), Plp1 (Mmu)

Identifier: DOID:3210
Synonyms: Cockayne Pelizaeus Merzbacher Disease; diffuse familial brain sclerosis; HLD1; hypomyelinating leukodystrophy 1; PMD; sudanophilic leukodystrophy
Parent terms: is a hypomyelinating leukodystrophy; is a X-linked recessive disease
